Gene list: oxidized
Species: Homo sapiens
Database: Harmonizome dataset GeneRIF Biological Term Annotations
Set type: biological term
Association: gene-biological term associations from literature-supported statements describing functions of genes
Measurement: association by literature curation

Genes (211):
ABCA1, ACE, ACO2, ADAMTS13, ADIPOQ, AGER, AGTR1, AIFM1, AKT1, ALAD, ALOX12, ALOX15, ANXA5, APOA1, APOA2, APOB, APOC3, APOE, APOH, APOM, APP, ATF4, ATM, BAK1, BAX,
BHMT, BIRC5, BLVRA, BST2, CAMK2D, CARD19, CASP1, CASP3, CASP9, CAT, CAV1, CCL2, CCNA1, CCR2, CD14, CD36, CD4, CDKN1A, CKB, CLIC1, CNR2, COX17, CREB1, CRP, CSTA,
CTSD, CTSL, CXCL8, CYBA, CYBB, CYP1A2, CYP2E1, CYP3A4, CYP7A1, DDAH1, DPP3, ECE1, ELN, ERCC8, ESR1, F10, F11R, FGA, FGB, FGG, FTO, G6PD, GLRX, GPD1L, GPR132,
GPX1, GSTP1, HAO1, HDLC3, HIF1A, HMGB1, HMOX1, HSF1, HSPA4, HSPA5, HSPA6, ICAM1, ICOSLG, IFNB1, IGF1R, IL10, IL1B, IL6, ING1, INS, ITGA5, ITGB5, ITM2B, KCNA3, KLF2,
LBP, LGALS1, LIPG, LMNA, LPA, LY96, MAP2K2, MAPK1, MAPK14, MAPK3, MAPK8, MERTK, METAP2, MIR663A, MMP1, MMP2, MMP9, MSR1, MTOR, NAT2, NEDD4, NEIL1, NEWENTRY, NFE2L2, NFKB1,
NME1, NOS3, NOXA1, NPPB, NUDT1, NUDT15, NUDT18, NUDT5, OGG1, OLR1, OSBP, PAFAH1B2, PCNA, PCSK9, PI3, PLA2G2A, PLA2G4A, PLA2G7, PLG, POLB, POLH, POLL, PON1, PPARA, PPARG,
PPARGC1B, PRDX1, PRDX4, PRDX5, PRDX6, PRKCB, PRNP, PSMB5, PSMB9, PTEN, PTGS2, PTH, PTH1R, RAN, RARB, RB1, RNLS, RXRA, S1PR1, SAA1, SCARB1, SCN5A, SCO1, SELE, SELP,
SERPINA1, SERPINA5, SERPINE1, SHC1, SLC4A1, SLC5A1, SLPI, SMUG1, SNCA, SOD1, SOD2, SP1, SP3, SPATA18, SUOX, SYK, TAPBP, TBX20, TFPI, THBD, TLR2, TLR4, TNF, TNFSF11, TRABD2A,
TRPC5, TTR, TXN, TXNDC12, TXNIP, TXNRD1, UNG, VCAM1, VEGFA, VWF, XRCC1
